negative regulation of termination of RNA polymerase II transcription, poly(A)-coupled
Homo sapiens, Gene Ontology annotations

Any process that stops, prevents or reduces the frequency, rate or extent of termination of RNA polymerase II transcription, poly(A)-coupled.

Identifier: GO:2000805
Parent terms: is a negative regulation of termination of RNA polymerase II transcription; is a regulation of termination of RNA polymerase II transcription, poly(A)-coupled
Regulates: negatively regulates termination of RNA polymerase II transcription, poly(A)-coupled
Aspect: biological process
Evidence codes: IBA biological aspect of ancestor; IDA direct assay; IEA electronic annotation

Genes annotated directly (2):
- SCAF4 (SR-related CTD associated factor 4): involved in, IDA PMID:31104839; IBA; IEA
- SCAF8 (SR-related CTD associated factor 8): involved in, IDA PMID:31104839; IEA
